# DISC1

Organism: Homo sapiens
Source: miEAA, miRTarBase mature

microRNAs (47):
- hsa-miR-455-3p
- hsa-let-7f-5p
- hsa-miR-7106-5p
- hsa-let-7a-5p
- hsa-miR-6785-5p
- hsa-let-7g-5p
- hsa-miR-622
- hsa-miR-136-5p
- hsa-miR-744-5p
- hsa-let-7b-5p
- hsa-miR-490-3p
- hsa-miR-5186
- hsa-miR-6499-3p
- hsa-miR-6831-5p
- hsa-miR-3689b-3p
- hsa-miR-4728-5p
- hsa-miR-6895-3p
- hsa-miR-6799-5p
- hsa-let-7i-5p
- hsa-miR-6516-5p
- hsa-miR-124-3p
- hsa-miR-4458
- hsa-miR-6779-5p
- hsa-miR-3689c
- hsa-miR-98-5p
- hsa-let-7d-5p
- hsa-miR-1273h-5p
- hsa-miR-7851-3p
- hsa-miR-4706
- hsa-miR-6845-3p
- hsa-miR-377-5p
- hsa-miR-149-3p
- hsa-miR-4749-5p
- hsa-miR-6086
- hsa-miR-4537
- hsa-miR-6780a-5p
- hsa-let-7c-5p
- hsa-miR-4451
- hsa-miR-545-3p
- hsa-miR-4291
- hsa-miR-3192-5p
- hsa-miR-6883-5p
- hsa-miR-30b-3p
- hsa-let-7e-5p
- hsa-miR-4500
- hsa-miR-3927-3p
- hsa-miR-3689a-3p
